RNA modification
Homo sapiens, Harmonizome dataset GO Biological Process Annotations 2025

The covalent alteration of one or more nucleotides within an RNA molecule to produce an RNA molecule with a sequence that differs from that coded genetically. (Gene Ontology, GO_0009451)

Link: http://amigo.geneontology.org/amigo/term/GO:0009451
Set type: biological process
Association: gene-biological process associations from curated gene annotations
Measurement: association by literature curation

Genes (56):
A1CF, AARS1, ADAR, ADARB1, ALKBH1, ANKRD16, APOBEC1, APOBEC3F, APOBEC3G, BCDIN3D, CDK5RAP1, DTWD1, DTWD2, ELP5, FTSJ1, FTSJ3, HENMT1, HNRNPAB, JMJD6, LCMT2, MEPCE, METTL1, METTL14, METTL2A, METTL3,
METTL6, MRM1, MRM2, NAT10, NOP10, NSUN2, NSUN4, NSUN6, OSGEP, PARN, PUS3, PUS7, PUS7L, QTGAL, QTMAN, QTRT1, RBM15, RBM15B, SARS1, SSB, SYNCRIP, TFB1M, THG1L, THUMPD1, TRDMT1,
TRIT1, TRMT9B, TRMU, TRUB1, TSR3, WDR4
